prader-willi syndrome
Homo sapiens, Harmonizome dataset DISEASES Text-mining Gene-Disease Association Evidence Scores

OMIM mapping confirmed by DO. [SN]. (Human Disease Ontology, DOID_11983)

Set type: disease
Association: gene-disease associations from automated text-mining of biomedical literature
Measurement: association by text-mining

Genes (176):
SNRPN, NDN, UBE3A, NPAP1, GABRB3, MKRN3, GHRL, APPL1, GABRA5, SNURF, ASIC1, MAGED1, IGF1, ATP10A, PTER, GAS2L3, LEP, PYY, NSMCE3, SIM1, GHSR, NIPA2, INS, SHOX, HTR2C,
CYFIP1, OCA2, NUDCD3, GHRH, GOLGA6L2, NIPA1, HCRT, RUFY3, GOLGA8F, GOLGA8EP, GOLGA8G, RALGPS1, OR4N4, AGRP, WHAMMP3, KRR1, ZRANB3, METTL16, FMO2, CARD16, AVEN, MC4R, WHAMM, ATP5MG, WSB2,
IGLV3-21, HERC2, MBOAT4, ETV2, MECP2, NDP, SIN3A, DIO3, ARID4B, NANOS2, PJA1, YARS1, JMY, IGFBP3, GNRH1, CPLX3, PPY, DPM2, PRR4, ZNF274, CHRM5, PGPEP1, GHR, LEPR, PSD3,
FMR1, MAP7, AMH, SNX1, DLK1, ARID3B, GABRG3, CHRNA7, SCG5, CDK10, HTR2B, ACP4, NPY2R, POMC, ZFP57, TAF1L, IGFBP1, NPY, SETDB1, CAMK1D, RBBP5, CAPRIN2, HOXB6, MC5R, SLC39A14,
INSL3, STAC, H3-7, H3-3B, H3-3A, UNC5A, SH3GL2, DLX1, ARID4A, NGFR, OXTR, GCG, RAB3GAP1, NLRP2, MBD5, SULT2A1, TRO, SEMA7A, STRA6, MS4A1, HIRA, SLC6A11, RETN, PCDH11Y, ADIPOR2,
RPL13A, TAC3, NLRP7, TPH2, RYR3, E2F1, PEG3, CCK, DAZ1, KRIT1, PALLD, NMB, PCDH11X, P4HTM, MUC7, PTPRZ1, PBRM1, HAS3, IGF2, DAZ2, SST, PHF6, KIF21A, TACR3, CBFA2T3,
NR2F2, AKR7A2, OXT, DLX5, TSPY1, SCG2, BRMS1L, TAF1, IGLV3-9, SOX3, HOXB7, CRH, PROKR2, IGLL5, CRY1, BMP2K, FHL1, HEY2, MC2R, TSPY10, TSPY3, NRXN1, BBS4, ID4, WDR20,
GLP1R
